Organism: Homo sapiens
Source: KEA3, The Kinase Library library
Content: substrates predicted from peptide-array kinase motifs

Predicted substrates (752):
CDK5RAP2, PPP1R9B, CTDSPL2, AHCTF1, GEMIN8, CDH1, MYH13, NCOA7, REXO4, REXO1, MYO18A, RBBP6, SLU7, RRBP1, MELK, UBQLN4, KCNJ3, ARHGAP21, APBB2, PHACTR4, RPS6KA5, SMARCA5, PIK3R1, TBC1D5, TRIM28,
LMBRD2, STAC2, MSL1, PRRT3, PSEN2, SYNM, PLEKHG3, EPHA1, EXOC2, DYNC1H1, GPATCH2, ABCA2, RALGAPA2, EEA1, PAG1, CALU, SHANK3, NSF, RAB7A, CAVIN1, USP34, EPHA7, MRTFB, KDM4B, SEPTIN6,
CGN, L1CAM, SNN, U2SURP, ZNRF2, IQGAP2, TPD52, MAP3K8, ERCC5, WDR33, STIM2, AKAP8, CAVIN2, SUDS3, EMSY, TGS1, MYOM1, RAB12, TRRAP, CBARP, DOCK6, KIF4A, PRP4K, TJP2, BARD1,
BCL2L13, ZNF451, ZNF609, STK10, CENPE, ATAD5, TMX4, VSIR, PTPN23, NHSL2, SACK1B, DHX37, EIF3C, WWC2, CASKIN2, PICALM, WAC, PRDM2, NFXL1, PDE4A, EIF4B, MSANTD2, BCL10, CCDC88B, EEF2K,
NOTCH2, AMER1, MAP3K11, IKBKE, SHC3, RNF169, PEX5L, MCF2L, NSUN5, PLIN1, PDXDC1, ARPP21, RPAP3, USP16, MS4A1, CEP131, ALOX5, AGL, SLK, ARHGAP22, ATP5F1A, TIPIN, TRPC6, SH3BP2, NBEAL2,
S100A13, BLVRA, AARS1, GRM5, NCOA3, FERMT3, HECW2, SKA1, PHLDB1, EIF4H, POLD1, FNTA, CGNL1, LMNB1, XKR5, IFT140, PPFIBP2, EPB41L1, CNOT12, SDCBP, RBBP8, REEP2, DENND1B, DLGAP5, ERBIN,
ASIC1, TTN, DOK2, CLK3, DEF6, RABGEF1, TCEAL3, TCEAL5, RIN2, CFAP418, NUP42, NAV2, REEP4, NUCKS1, KDM5A, STX4, AKAP1, ZNF106, ARHGAP18, HSP90AB1, SETDB1, MAP3K6, LMO7, GIT1, NOP56,
MTOR, MYO9B, LUZP1, SUGT1, TBC1D10A, SIDT2, RBM8A, CLK4, INO80, FTSJ3, MPRIP, CCDC22, JAKMIP1, SORBS1, MNMIP1, CYLD, DGCR2, PIK3CG, PLEK, AKAP13, ACSS2, TBC1D4, HNF4A, BLM, PLEKHO1,
LRCH4, GAB2, ARFGAP1, DCP1B, SVIL, HNRNPK, LMTK2, LAT2, SLCO4C1, STK33, DOT1L, CAMSAP3, PIK3R5, BUB1B, XIAP, STAT2, PNMA2, TAF15, PPP1R15B, CCM2, INPP5D, ZC3HC1, PBXIP1, PPP1R12A, PHF8,
REEP3, KLHDC4, PRKAA1, MYH6, MINK1, SLC2A13, TESK1, TRAPPC8, GTPBP4, PUS7L, GTF3C4, DVL3, COPA, GDI2, PLAA, NFKBIA, PRUNE1, PAXBP1, PBDC1, MRE11, ILF3, PRICKLE1, TASOR, EIF3A, STRN,
SCAF11, FERMT2, SPRED1, EXPH5, FGD6, PLEKHA6, RARS1, ARHGAP32, APC, STIM1, ADGRB1, FAM124A, UIMC1, AHNAK, NCAPH2, ABCC5, RUBCN, TNIK, FKBP15, HSP90AA1, ECE1, PLEKHG1, CCDC138, TIAM1, NOL8,
PEAK1, ANK3, ATG4B, GLIS2, LIMA1, FANCM, PIP5K1B, TRPM7, CHD6, JMJD1C, ERH, NEK2, SPTBN2, SLC45A2, TARBP2, MAP3K20, MAP3K2, PODXL2, SHROOM3, BAZ1B, CTNNA1, SLC4A2, YAF2, PIK3AP1, PNPLA6,
DDX41, PLPPR4, ZNF395, BIVM-ERCC5, ETS1, CBFA2T2, LGR5, RAB29, RELCH, JUNB, NCKIPSD, CASP3, UVSSA, NEDD9, SLC9A4, MIS18BP1, TBC1D30, JMY, RPL27A, TDO2, RDX, EPRS1, LMNA, PCLO, ZBTB10,
NEURL4, SLC7A11, MCM6, DTNBP1, INTS1, EBAG9, HAUS6, STBD1, CDC27, SYNGAP1, RANBP1, DENND2D, CASP8AP2, ACE2, PBRM1, ERCC6, EZR, TOX4, CAMSAP2, EIF2AK3, SAMD15, DRD3, ITPKB, SPAG5, NHSL3,
CHEK2, ARHGAP35, DGUOK, RASGRP2, MAPT, TRIM36, DDX10, PLEC, CRK, C2CD2, CTNNB1, RB1CC1, KCNK1, MXRA5, FGFR3, VCP, PRRC2B, OBSCN, PRX, KIAA0930, PALM2AKAP2, SSH1, SCAF1, XRN2, MTFR1L,
RAB27A, GAPVD1, FRMD4B, TMEM94, MAP4, IL24, HNRNPF, TPR, PCNX3, SASH1, LIG1, PPP6R2, ANKS1A, ARHGEF16, PDCD11, CCAR1, SEMA4D, VCPIP1, CENPF, NACAD, EIF5B, EPC1, NRAP, TLN1, SYTL2,
MPHOSPH8, GCC2, SENP6, KIF4B, RAP2A, DAXX, SLC4A1AP, TCF20, NPM1, ARHGAP29, PKP2, CCNT1, OTUD4, STON2, SON, DOCK7, RPTOR, SELENBP1, CEP164, LRIF1, DYNC1LI2, FAM219B, ARVCF, MMRN1, RELA,
TROAP, MSN, LRBA, TRAF1, CNTRL, ZC3H14, NOLC1, SORBS2, DST, HDGFL2, TDP1, WRAP53, SSB, CARMIL2, DLGAP1, PRPF31, FRS2, ENO1, NOL10, HID1, WAPL, PTGFRN, POLR1G, TNS1, ITK,
PTPN6, CCND1, PXN, MYH11, CFLAR, SPRY2, UGDH, ZNF507, RPS27L, ARHGAP39, PHTF2, SDAD1, EIF3B, DOCK8, XIRP2, HDLBP, VPS8, GPSM3, SEPTIN8, FRMD6, PEX19, ARHGEF17, PARD3, PRRC2C, RASSF3,
MED14, DMXL1, CEP128, MAGED4, DNAJC25, SPEG, MAML1, XRCC1, NEFH, AARSD1, TMEM200A, BECN1, PACS2, PLEKHO2, NUP153, TBC1D1, MAP1B, RLF, PFKFB3, RSBN1L, IFI16, USP28, CWC22, NEB, CRTC3,
NECTIN3, MICAL1, TAMALIN, EMD, IDH3B, RC3H2, SCRIB, NHSL1, DES, SYTL5, HIGD1A, CPPED1, SDC1, VAV1, RAB11FIP2, ERCC6L, FARP2, TRADD, ELOA, CWC27, EIF5, EIF3CL, EIF4ENIF1, NT5C, CARMIL1,
HDAC9, CKB, CHD7, MYOM2, CCDC85C, CCAR2, CLPX, RFFL, TMEM151A, GOLGB1, NIN, GAB1, PLSCR1, NCAPH, IFNGR1, MFAP3L, GTF3C1, ATP6V0A2, CDV3, DIXDC1, FOXK1, SYNRG, APRT, MAGED4B, TTF1,
RAB27B, ALMS1, DCUN1D5, TRPS1, EIF3J, ZNF318, INTS13, OSBPL10, RPS3, SV2B, UBXN2B, GIT2, NADK, SEMA4B, PI4K2A, RAB5A, WTAP, CEP170, CYTIP, TJP1, CCDC88A, LBH, FLNA, PCCA, WNK2,
MIER1, RAP2B, KIDINS220, ARHGEF5, BMP2K, CTNND1, YAP1, ZFYVE28, SERPINB1, KHSRP, STX7, RAI1, CENPH, ANXA2, VIPAS39, INPP5E, LIMCH1, NFATC3, PRUNE2, H2AZ1, IQSEC1, SMPD3, TATDN2, FERRY3, MYH7,
SYNPO2, EPS8L1, BCLAF1, ANKRD2, FAM162A, SRFBP1, ACACB, ITGB4, PLCB3, BNIP1, ARHGEF2, EVC, ARHGEF11, TXN, CTPS1, DMWD, ESF1, TUBG1, SP110, RYR2, VBP1, RAB13, ZBTB20, PKN2, LAMTOR1,
OGA, PLEKHA5, BRF1, AKAP12, LBHD2, BLTP1, KDM4C, ENAH, APOBR, BCL9L, ARHGEF28, IGF2R, KIAA1217, KRT19, ALDOA, TNRC6B, VIM, OBI1, USO1, PHAX, ZC3H13, SPTBN1, MAP2, TBK1, PHKB,
THSD1, MCC, PHF2, SIPA1L3, TWIST1, LTBP1, NUMA1, AGAP1, SDF4, KIAA0586, RASEF, FAM89B, ABLIM3, PTPN11, DAB2IP, JAK1, RAP2C, SNTB2, STAT1, PTPN13, ZNF644, PACC1, H2AZ2, NEBL, EEPD1,
CDC37, DIP2A, DCTN1, ZNF202, KAT7, MACC1, PCDH7, ZEB2, ASH1L, DSP, ZFAND6, LRFN4, R3HDM1, GMIP, EIF3D, ARHGAP31, INO80D, AKT2, FAM169A, ETS2, ZNHIT6, SPI1, MAP1A, LCP2, ITGA2B,
CDK9, CHL1, TBC1D9, CCNF, LATS1, NFKBIB, PCM1, RSRC2, ATP2B4, GRIP2, BAHD1, SEC63, ARHGEF18, CKAP4, FUS, PLEKHH3, NEDD1, DHX29, THRAP3, FAM53B, LPP, SPTAN1, TESK2, TMEM63B, DENND4A,
EDC4, NES, SYTL4, HS1BP3, VCL, GPRASP2, LRRFIP1, CASP9, BRCA1, CARD11, MIP, NOS3, LAD1, MAP4K5, KANK1, TCEAL6, SEPTIN4, DIP2C, PWP1, NR3C2, STX10, TEDC2, ZFP36, MET, CSNK1D,
NEXN, WDR1

Kinase: IKKB (inhibitor of nuclear factor kappa B kinase subunit beta)
